regulation of cell motility
Xenopus tropicalis, Gene Ontology annotations

Any process that modulates the frequency, rate or extent of cell motility.

Identifier: GO:2000145
Synonyms: regulation of cell locomotion; regulation of movement of a cell
Parent terms: is a regulation of locomotion; is a regulation of cellular process
Regulates: regulates cell motility
Child terms with annotated genes: regulation of cell migration (127); regulation of cilium-dependent cell motility (6); negative regulation of cell motility (19); positive regulation of cell motility (68)
Aspect: biological process
Evidence codes: IBA biological aspect of ancestor; IEA electronic annotation

Genes annotated directly (5):
- ccdc125 (coiled-coil domain containing 125): acts upstream of or within, IEA
- prag1 (PEAK1 related, kinase-activating pseudokinase 1): involved in, IBA
- abl2 (ABL proto-oncogene 2, non-receptor tyrosine kinase): acts upstream of or within, IEA
- crk (v-crk avian sarcoma virus CT10 oncogene homolog): acts upstream of or within, IEA
- peak1 (pseudopodium-enriched atypical kinase 1): involved in, IBA

Further genes annotated to more specific terms (137):
- abl1 (ABL proto-oncogene 1, non-receptor tyrosine kinase)
- aga (aspartylglucosaminidase)
- akirin1 (akirin 1)
- amot (angiomotin)
- amotl1 (angiomotin like 1)
- amotl2 (angiomotin like 2)
- ap1ar (adaptor related protein complex 1 associated regulatory protein)
- arhgap4 (Rho GTPase activating protein 4)
- arhgef39 (Rho guanine nucleotide exchange factor 39)
- camk1d (calcium/calmodulin dependent protein kinase ID)
- ccdc25 (coiled-coil domain containing 25)
- ccn1 (cellular communication network factor 1)
- ccn1l (cellular communication network factor 1 like)
- ccr2 (chemokine (C-C motif) receptor 2)
- cd99 (CD99 molecule (Xg blood group))
- cfap20 (cilia and flagella associated protein 20)
- cfap206 (cilia and flagella associated protein 206)
- cfap69 (cilia and flagella associated protein 69)
- cmklr1 (chemerin chemokine-like receptor 1)
- crkl (v-crk avian sarcoma virus CT10 oncogene homolog-like)
- csf1r (colony stimulating factor 1 receptor)
- cxcl16 (C-X-C motif chemokine ligand 16)
- cxcr3.2 (C-X-C motif chemokine receptor 3 gene 2)
- dock10 (dedicator of cytokinesis 10)
- dock8 (dedicator of cytokinesis 8)
- egfl6 (EGF-like-domain, multiple 6)
- fgf1 (fibroblast growth factor 1)
- fgf10 (fibroblast growth factor 10)
- fgf16 (fibroblast growth factor 16)
- fgf19 (fibroblast growth factor 19)
- fgf2 (fibroblast growth factor 2)
- fgf20 (fibroblast growth factor 20)
- fgf22 (fibroblast growth factor 22)
- fgf23 (fibroblast growth factor 23, gene 1)
- fgf23.2 (fibroblast growth factor 23, gene 2)
- fgf3 (fibroblast growth factor 3)
- fgf4 (fibroblast growth factor 4 (heparin secretory transforming protein 1, Kaposi sarcoma oncogene))
- fgf5 (fibroblast growth factor 5)
- fgf6 (fibroblast growth factor 6)
- fgf8 (fibroblast growth factor 8)
- fgf9 (fibroblast growth factor 9)
- flt4 (fms related tyrosine kinase 4)
- foxd1 (forkhead box D1)
- gas2l2 (growth arrest specific 2 like 2)
- hace1 (HECT domain and ankyrin repeat containing E3 ubiquitin protein ligase 1)
- itgb1bp1 (integrin subunit beta 1 binding protein 1)
- itgb3 (integrin subunit beta 3)
- kdr (kinase insert domain receptor)
- kdrl (kinase insert domain receptor like)
- kif26a (kinesin family member 26A)
- kit (KIT proto-oncogene receptor tyrosine kinase)
- lama1 (laminin subunit alpha 1)
- lama2 (laminin subunit alpha 2)
- lama3 (laminin subunit alpha 3)
- lama4 (laminin subunit alpha 4)
- lama5 (laminin subunit alpha 5)
- LOC100486831 (serine/threonine-protein kinase 3)
- LOC100496658 (1-phosphatidylinositol 4,5-bisphosphate phosphodiesterase gamma-1)
- LOC105947943
- LOC108645698 (shootin-1-like)
- macir (macrophage immunometabolism regulator)
- madcam1 (mucosal vascular addressin cell adhesion molecule 1)
- miip (migration and invasion inhibitory protein)
- mmrn1 (multimerin 1)
- mtus1 (microtubule associated scaffold protein 1)
- nexmif (neurite extension and migration facto)
- nkd1 (naked cuticle homolog 1)
- nrp1 (neuropilin 1)
- nsmf (NMDA receptor synaptonuclear signaling and neuronal migration factor)
- oxsr1 (oxidative stress responsive kinase 1)
- pdgfa (platelet derived growth factor subunit A)
- pdgfb (platelet derived growth factor subunit B)
- pdgfd (platelet derived growth factor D)
- pdgfrb (platelet-derived growth factor receptor, beta polypeptide)
- phpt1 (phosphohistidine phosphatase 1)
- pik3cg (phosphatidylinositol-4,5-bisphosphate 3-kinase catalytic subunit gamma)
- plcg1 (phospholipase C gamma 1)
- plcg2 (phospholipase C gamma 2)
- plvap (plasmalemma vesicle associated protein)
- plxna1 (plexin A1)
- plxna2 (plexin A2)
- plxna4 (plexin A4)
- plxnb1 (plexin B1)
- plxnb2 (plexin B2)
- plxnb3 (plexin B3)
- plxnc1 (plexin C1)
- plxnd1 (plexin D1)
- ppp2r3a (protein phosphatase 2 regulatory subunit B''alpha)
- prcp (prolylcarboxypeptidase)
- ptk2b (protein tyrosine kinase 2 beta)
- rac2 (Rac family small GTPase 2)
- rac3 (Rac family small GTPase 3)
- rad18 (RAD18, E3 ubiquitin protein ligase)
- radx (RPA1 related single stranded DNA binding protein, X-linked)
- rap2a (RAP2A, member of RAS oncogene family)
- rap2b (RAP2B, member of RAS oncogene family)
- rap2c (RAP2C, member of RAS oncogene family)
- sack1h (scaffolding CK1 anchoring protein H)
- sema3a (semaphorin 3A)
- sema3b (semaphorin 3B)
- sema3c (semaphorin 3C)
- sema3d (semaphorin 3D)
- sema3e (semaphorin 3E)
- sema3f (semaphorin 3F)
- sema3fl (semaphorin 3F like)
- sema4a (sema domain, immunoglobulin domain (Ig), transmembrane domain (TM) and short cytoplasmic domain, (semaphorin) 4A)
- sema4b (semaphorin 4B)
- sema4c (semaphorin 4C)
- sema4d (semaphorin 4D)
- sema5b (semaphorin 5B)
- sema6a (semaphorin 6A)
- sema6b (sema domain, transmembrane domain (TM), and cytoplasmic domain, (semaphorin) 6B)
- sema6c (semaphorin 6C)
- sema6d (semaphorin 6D)
- sema7a (semaphorin 7A (John Milton Hagen blood group))
- shtn1 (shootin 1)
- sinhcaf (SIN3-HDAC complex associated factor)
- spns2 (spinster homolog 2)
- srgap1 (SLIT-ROBO Rho GTPase activating protein 1)
- srpx2 (sushi-repeat containing protein X-linked 2)
- sst (somatostatin, gene 1)
- stk10 (serine/threonine kinase 10)
- stk24 (serine/threonine kinase 24)
- stk26 (serine/threonine kinase 26)
- stk39 (serine/threonine kinase 39)
- tacr1 (tachykinin receptor 1)
- tacr3 (tachykinin receptor 3)
- tek (TEK receptor tyrosine kinase)
- thy1 (Thy-1 cell surface antigen)
- tmsb4x (thymosin beta 4 X-linked)
- tnfrsf14 (TNF receptor superfamily member 14)
- trim32 (tripartite motif containing 32)
- vegfa (vascular endothelial growth factor A)
- vegfb (vascular endothelial growth factor B)
- vegfc (vascular endothelial growth factor C)
- vegfd (vascular endothelial growth factor D)
- znf703 (zinc finger protein 703)
